Set: rhoptry
Species: Homo sapiens
Database: Harmonizome dataset COMPARTMENTS Text-mining Protein Localization Evidence Scores
Description: A large, club-shaped secretory organelle that forms part of the apical complex of an apicomplexan parasite, and consists of a bulbous body and a narrow electron-dense neck that extends through the conoid at the apical tip of the parasite. The rhoptry necks serve as ducts through which the contents of the rhoptries are secreted after attachment to the host has been completed and at the commencement of invasion. Rhoptry proteins function in the biogenesis and host organellar association of the parasitophorous vacuole. (Gene Ontology, GO_0020008)
Set type: cellular component
Association: protein-cellular component associations from automated text-mining of biomedical literature
Measurement: association by text-mining

Genes (78):
RAP1A, CD99, DERL2, RAP1B, STAT6, TOR1AIP1, CD2, TPST2, ARFGAP1, OCIAD1, BAG5, CD4, SORT1, TOX4, CENPV, CD79A, TSPO, PDCD1LG2, RAB5C, PROP1, RBSN, GPAT3, CAMLG, TBX1, SP8,
CD9, PDCD5, SECISBP2, STAT3, MIR146A, NELFCD, NEBL, MCF2, PARVA, LRPAP1, PDP1, GYPE, ENO3, EGR2, CTSB, IL4, ARG1, TLN1, IRF1, IRGM, SERPINA2, ID3, IL12B, CES1, CLTC,
RCC1, ANOS1, TP63, SHMT2, SLC3A2, SOCS2, ISG20, CXCL2, TCHH, CD74, STOM, IDE, RIPK4, RAB5A, IL2, CTSL, GSTA3, GSTA2, GSTA4, GSTA1, STX6, DDB1, GLB1, SCARB2, STAT1,
IL18, SRI, CD36
